microRNA set: Yod1
Species: Mus musculus
Database: miEAA, miRTarBase mature

microRNAs (2):
- mmu-miR-181a-5p
- mmu-miR-466q
